Organism: Homo sapiens
Source: Human Phenotype Ontology gene annotations

Genes with this phenotype in their diseases (94):
- PRMT7 (protein arginine methyltransferase 7): short stature-brachydactyly-obesity-global developmental delay syndrome (OMIM:617157, 2/6)
- PCYT1A (phosphate cytidylyltransferase 1A, choline): Spondylometaphyseal dysplasia-cone-rod dystrophy syndrome (ORPHA:85167, very frequent); spondylometaphyseal dysplasia-cone-rod dystrophy syndrome (OMIM:608940)
- FGFR1 (fibroblast growth factor receptor 1): osteoglophonic dysplasia (OMIM:166250)
- LTBP3 (latent transforming growth factor beta binding protein 3): Acromicric dysplasia (ORPHA:969, occasional)
- GPX4 (glutathione peroxidase 4): Spondylometaphyseal dysplasia, Sedaghatian type (ORPHA:93317, very frequent); spondylometaphyseal dysplasia, Sedaghatian type (OMIM:250220)
- PDE4D (phosphodiesterase 4D): Acrodysostosis (ORPHA:950, very frequent); PDE4D haploinsufficiency syndrome (ORPHA:439822, very frequent); acrodysostosis 2 with or without hormone resistance (OMIM:614613, 4/4)
- PORCN (porcupine O-acyltransferase): focal dermal hypoplasia (OMIM:305600)
- MATN3 (matrilin 3): multiple epiphyseal dysplasia type 5 (OMIM:607078, 1/1)
- NSDHL (NAD(P) dependent 3-beta-hydroxysteroid dehydrogenase NSDHL): CHILD syndrome (ORPHA:139, frequent)
- KNSTRN (kinetochore localized astrin (SPAG5) binding protein): Roifman-Chitayat Syndrome (OMIM:613328)
- RIPK4 (receptor interacting serine/threonine kinase 4): Bartsocas-Papas syndrome 1 (OMIM:263650, 4/4)
- P3H1 (prolyl 3-hydroxylase 1): osteogenesis imperfecta type 8 (OMIM:610915, 2/2)
- COL2A1 (collagen type II alpha 1 chain): spondyloperipheral dysplasia (OMIM:271700, 1/1); spondyloepiphyseal dysplasia with metatarsal shortening (OMIM:609162, 2/5)
- RECQL4 (RecQ like helicase 4): Rothmund-Thomson syndrome type 2 (ORPHA:221016, occasional)
- PIGB (phosphatidylinositol glycan anchor biosynthesis class B): acrofrontofacionasal dysostosis 1 (OMIM:201180)
- INPPL1 (inositol polyphosphate phosphatase like 1): opsismodysplasia (OMIM:258480, 9/9)
- RMP64 (ribonuclease MRP subunit p64): anauxetic dysplasia 3 (OMIM:618853, 5/5)
- FBN1 (fibrillin 1): Acromicric dysplasia (ORPHA:969, occasional); Weill-Marchesani syndrome 2, dominant (OMIM:608328, 1/1); Acromicric dysplasia (OMIM:102370)
- CCN2 (cellular communication network factor 2): kyphomelic dysplasia (OMIM:211350)
- DDR2 (discoidin domain receptor tyrosine kinase 2): spondyloepimetaphyseal dysplasia-short limb-abnormal calcification syndrome (OMIM:271665)
- LONP1 (lon peptidase 1, mitochondrial): CODAS syndrome (OMIM:600373); CODAS syndrome (ORPHA:1458, very frequent)
- SRCAP (Snf2 related CREBBP activator protein): Floating-Harbor syndrome (ORPHA:2044, occasional)
- STX16 (syntaxin 16): pseudohypoparathyroidism type 1B (OMIM:603233, occasional)
- BPNT2 (3'(2'), 5'-bisphosphate nucleotidase 2): chondrodysplasia with joint dislocations, gPAPP type (OMIM:614078, 2/4)
- MAP3K7 (mitogen-activated protein kinase kinase kinase 7): frontometaphyseal dysplasia 2 (OMIM:617137); Frontometaphyseal dysplasia (ORPHA:1826, frequent)
- NHS (NHS actin remodeling regulator): Nance-Horan syndrome (ORPHA:627, frequent)
- FLNA (filamin A): otopalatodigital syndrome type 2 (OMIM:304120); Frontometaphyseal dysplasia (ORPHA:1826, frequent)
- KCNJ2 (potassium inwardly rectifying channel subfamily J member 2): Andersen-Tawil syndrome (OMIM:170390)
- SIL1 (SIL1 nucleotide exchange factor): Marinesco-Sjogren syndrome (OMIM:248800)
- COL9A3 (collagen type IX alpha 3 chain): epiphyseal dysplasia, multiple, 3 (OMIM:600969)
- NPR2 (natriuretic peptide receptor 2): acromesomelic dysplasia 1, Maroteaux type (OMIM:602875)
- DYM (dymeclin): Smith-McCort dysplasia 1 (OMIM:607326); Dyggve-Melchior-Clausen disease (OMIM:223800, 2/2)
- POR (cytochrome p450 oxidoreductase): Congenital adrenal hyperplasia due to cytochrome P450 oxidoreductase deficiency (ORPHA:95699, occasional)
- MYSM1 (Myb like, SWIRM and MPN domains 1): Congenital progressive bone marrow failure-B-cell immunodeficiency-skeletal dysplasia syndrome (ORPHA:508542, occasional)
- SLC39A13 (solute carrier family 39 member 13): Ehlers-Danlos syndrome, spondylodysplastic type, 3 (OMIM:612350)
- COG4 (component of oligomeric golgi complex 4): microcephalic osteodysplastic dysplasia, Saul-Wilson type (OMIM:618150, 13/13)
- B3GALT6 (beta-1,3-galactosyltransferase 6): spondyloepimetaphyseal dysplasia with joint laxity, type 1, with or without fractures (OMIM:271640, 5/5); Ehlers-Danlos syndrome, spondylodysplastic type, 2 (OMIM:615349, 1/4)
- COL9A1 (collagen type IX alpha 1 chain): Stickler syndrome, type 4 (OMIM:614134, 1/3)
- ANAPC1 (anaphase promoting complex subunit 1): Rothmund-Thomson syndrome type 1 (ORPHA:221008, very rare)
- EXT1 (exostosin glycosyltransferase 1): exostoses, multiple, type 1 (OMIM:133700); Multiple osteochondromas (ORPHA:321, occasional)
- RPS6KA3 (ribosomal protein S6 kinase A3): Coffin-Lowry syndrome (OMIM:303600); Coffin-Lowry syndrome (ORPHA:192, frequent)
- IFT52 (intraflagellar transport 52): short-rib thoracic dysplasia 16 with or without polydactyly (OMIM:617102, 1/1)
- GNAS (GNAS complex locus): pseudohypoparathyroidism type 1B (OMIM:603233, occasional); pseudopseudohypoparathyroidism (OMIM:612463); pseudohypoparathyroidism type 1C (OMIM:612462, 6/6); 3 more
- PPOX (protoporphyrinogen oxidase): variegate porphyria, childhood-onset (OMIM:620483, 1/1)
- PTH1R (parathyroid hormone 1 receptor): Blomstrand lethal chondrodysplasia (ORPHA:50945, frequent)
- POC1A (POC1 centriolar protein A): short stature-onychodysplasia-facial dysmorphism-hypotrichosis syndrome (OMIM:614813)
- ERI1 (exoribonuclease 1): Hoxha-Aliu syndrome (OMIM:620662, 1/1)
- DNA2 (DNA replication helicase/nuclease 2): Rothmund-Thomson syndrome type 4 (OMIM:620819, 4/4)
- IHH (Indian hedgehog signaling molecule): acrocapitofemoral dysplasia (OMIM:607778); brachydactyly type A1 (OMIM:112500)
- RNU4ATAC (RNA, U4atac small nuclear): microcephalic osteodysplastic primordial dwarfism type I (OMIM:210710); Roifman syndrome (OMIM:616651, 6/6)
- TRPS1 (transcriptional repressor GATA binding 1): trichorhinophalangeal syndrome type I (OMIM:190350); trichorhinophalangeal syndrome, type III (OMIM:190351); Trichorhinophalangeal syndrome type 1 (ORPHA:77258, very frequent)
- RAB3GAP2 (RAB3 GTPase activating non-catalytic protein subunit 2): Martsolf syndrome 1 (OMIM:212720)
- DNMT3A (DNA methyltransferase 3 alpha): Heyn-Sproul-Jackson syndrome (OMIM:618724)
- VPS13B (vacuolar protein sorting 13 homolog B): Cohen syndrome (OMIM:216550)
- IFT80 (intraflagellar transport 80): asphyxiating thoracic dystrophy 2 (OMIM:611263)
- GDF5 (growth differentiation factor 5): fibular hypoplasia and complex brachydactyly (OMIM:228900, frequent); Acromesomelic dysplasia, Hunter-Thompson type (ORPHA:968, frequent)
- BGN (biglycan): X-linked spondyloepimetaphyseal dysplasia (OMIM:300106)
- HDAC4 (histone deacetylase 4): 2q37 microdeletion syndrome (ORPHA:1001, frequent); 2q37 microdeletion syndrome (OMIM:600430)
- FLNB (filamin B): atelosteogenesis type I (OMIM:108720); spondylocarpotarsal synostosis syndrome (OMIM:272460); Larsen syndrome (OMIM:150250)
- PRKG2 (protein kinase cGMP-dependent 2): acromesomelic dysplasia 4 (OMIM:619636, 1/1)
- CD96 (CD96 molecule): C syndrome (OMIM:211750)
- SMARCA2 (SWI/SNF related BAF chromatin remodeling complex subunit ATPase 2): intellectual disability-sparse hair-brachydactyly syndrome (OMIM:601358, 16/32)
- RSPRY1 (ring finger and SPRY domain containing 1): progressive spondyloepimetaphyseal dysplasia-short stature-short fourth metatarsals-intellectual disability syndrome (OMIM:616723); Progressive spondyloepimetaphyseal dysplasia-short stature-short fourth metatarsals-intellectual disability syndrome (ORPHA:457395, frequent)
- RMRP (RNA component of mitochondrial RNA processing endoribonuclease): Metaphyseal Dysplasia without Hypotrichosis (OMIM:250460, 2/2)
- CHST3 (carbohydrate sulfotransferase 3): CHST3-related skeletal dysplasia (ORPHA:263463, frequent); spondyloepiphyseal dysplasia with congenital joint dislocations (OMIM:143095)
- EXTL3 (exostosin like glycosyltransferase 3): Skeletal dysplasia-T-cell immunodeficiency-developmental delay syndrome (ORPHA:508533, frequent)
- EIF4A3 (eukaryotic translation initiation factor 4A3): Richieri Costa-Pereira syndrome (OMIM:268305)
- GNAS-AS1 (GNAS antisense RNA 1): pseudohypoparathyroidism type 1B (OMIM:603233, occasional)
- HOXD13 (homeobox D13): Brachydactyly type E (ORPHA:93387, very frequent); brachydactyly type E1 (OMIM:113300)
- DONSON (DNA replication fork stabilization factor DONSON): microcephaly, short stature, and limb abnormalities (OMIM:617604, 3/29)
- SLC26A2 (solute carrier family 26 member 2): Atelosteogenesis type II (ORPHA:56304, frequent); Multiple epiphyseal dysplasia type 4 (ORPHA:93307, occasional); multiple epiphyseal dysplasia type 4 (OMIM:226900)
- PTBP1 (polypyrimidine tract binding protein 1): STAD syndrome (OMIM:621495, 5/5)
- RAB33B (RAB33B, member RAS oncogene family): Smith-McCort dysplasia 2 (OMIM:615222, 1/1)
- PIK3CD (phosphatidylinositol-4,5-bisphosphate 3-kinase catalytic subunit delta): Roifman-Chitayat Syndrome (OMIM:613328)
- COMP (cartilage oligomeric matrix protein): multiple epiphyseal dysplasia type 1 (OMIM:132400); pseudoachondroplasia (OMIM:177170)
- HHAT (hedgehog acyltransferase): chondrodysplasia-pseudohermaphroditism syndrome (OMIM:600092); Chondrodysplasia-difference of sex development syndrome (ORPHA:1422, very frequent)
- XYLT1 (xylosyltransferase 1): Desbuquois dysplasia 2 (OMIM:615777)
- TGDS (TDP-glucose 4,6-dehydratase): Catel-Manzke syndrome (OMIM:616145, 1/5)
- LBR (lamin B receptor): Greenberg dysplasia (OMIM:215140, 1/1)
- COL11A2 (collagen type XI alpha 2 chain): Autosomal recessive otospondylomegaepiphyseal dysplasia (ORPHA:1427, occasional)
- ARID2 (AT-rich interaction domain 2): Coffin-Siris syndrome 6 (OMIM:617808, 1/2)
- EXT2 (exostosin glycosyltransferase 2): exostoses, multiple, type 2 (OMIM:133701); Multiple osteochondromas (ORPHA:321, occasional)
- PEX7 (peroxisomal biogenesis factor 7): Adult Refsum disease (ORPHA:773, frequent)
- ASXL2 (ASXL transcriptional regulator 2): Shashi-Pena syndrome (OMIM:617190, 1/6)
- TWIST2 (twist family bHLH transcription factor 2): ablepharon macrostomia syndrome (OMIM:200110, occasional)
- PHYH (phytanoyl-CoA 2-hydroxylase): Adult Refsum disease (ORPHA:773, frequent)
- TRIP11 (thyroid hormone receptor interactor 11): Odontochondrodysplasia 1 (OMIM:184260)
- PRKAR1A (protein kinase cAMP-dependent type I regulatory subunit alpha): Acrodysostosis (ORPHA:950, very frequent); Acrodysostosis 1 with or without hormone resistance (OMIM:101800, 5/5)
- PTHLH (parathyroid hormone like hormone): Brachydactyly type E (ORPHA:93387, very frequent); brachydactyly type E2 (OMIM:613382)
- CWC27 (CWC27 spliceosome associated cyclophilin): metaphyseal chondrodysplasia-retinitis pigmentosa syndrome (OMIM:250410); Brachydactyly-short stature-retinitis pigmentosa syndrome (ORPHA:166035, occasional)
- PDE3A (phosphodiesterase 3A): brachydactyly-arterial hypertension syndrome (OMIM:112410); Brachydactyly-arterial hypertension syndrome (ORPHA:1276, very frequent)
- CLDN16 (claudin 16): renal hypomagnesemia 3 (OMIM:248250, 1/1)
- B3GLCT (beta 3-glucosyltransferase): Peters plus syndrome (OMIM:261540)
- CHSY1 (chondroitin sulfate synthase 1): temtamy preaxial brachydactyly syndrome (OMIM:605282)

Further genes annotated to more specific terms (45):
- ACVR1 (activin A receptor type 1)
- ADAMTSL2 (ADAMTS like 2)
- BMP2 (bone morphogenetic protein 2)
- BMPR1B (bone morphogenetic protein receptor type 1B)
- BNIP1 (BCL2 interacting protein 1)
- BRD4 (bromodomain containing 4)
- CANT1 (calcium activated nucleotidase 1)
- DCHS1 (dachsous cadherin-related 1)
- DLK1 (delta like non-canonical Notch ligand 1)
- FANCI (FA complementation group I)
- FAT4 (FAT atypical cadherin 4)
- FBXL3 (F-box and leucine rich repeat protein 3)
- FERMT1 (FERM domain containing kindlin 1)
- FGF16 (fibroblast growth factor 16)
- FZD2 (frizzled class receptor 2)
- GLI3 (GLI family zinc finger 3)
- HDAC8 (histone deacetylase 8)
- HOXA13 (homeobox A13)
- LAMA5 (laminin subunit alpha 5)
- LEF1 (lymphoid enhancer binding factor 1)
- MAU2 (MAU2 sister chromatid cohesion factor)
- MEG3 (maternally expressed 3)
- MEGF8 (multiple EGF like domains 8)
- NIPBL (NIPBL cohesin loading factor)
- NOG (noggin)
- PCNT (pericentrin)
- PIGS (phosphatidylinositol glycan anchor biosynthesis class S)
- PTCH1 (patched 1)
- RAB23 (RAB23, member RAS oncogene family)
- RAD21 (RAD21 cohesin complex component)
- ROBO1 (roundabout guidance receptor 1)
- RTL1 (retrotransposon Gag like 1)
- RUNX2 (RUNX family transcription factor 2)
- SALL4 (spalt like transcription factor 4)
- SETBP1 (SET binding protein 1)
- SF3B4 (splicing factor 3b subunit 4)
- SHOX (SHOX homeobox)
- SMC1A (structural maintenance of chromosomes 1A)
- SMC3 (structural maintenance of chromosomes 3)
- SOX9 (SRY-box transcription factor 9)
- SRY (sex determining region Y)
- SVBP (small vasohibin binding protein)
- TBX5 (T-box transcription factor 5)
- TOP2B (DNA topoisomerase II beta)
- VPS35L (VPS35 endosomal protein sorting factor like)

Phenotype: Short metacarpal
Diminished length of one or more metacarpal bones in relation to the others of the same hand or to the contralateral metacarpal.
Identifier: HP:0010049
Synonyms: Brachymetacarpalia; Hypoplastic metacarpal; Metacarpal hypoplasia; Short metacarpals; Shortened long bone of hand; Shortened long bones of hand
Parent terms: is a Short long bone; is a Aplasia/Hypoplasia involving the metacarpal bones
Child terms with annotated genes: Shortening of all metacarpals (1); Cuboidal metacarpal (1); Short metacarpals with rounded proximal ends (1); Short 1st metacarpal (31); Short 2nd metacarpal (3); Short 3rd metacarpal (4); Short 4th metacarpal (20); Short 5th metacarpal (15)
